Organism: Homo sapiens
Source: Harmonizome dataset InterPro Predicted Protein Domain Annotations
Set type: protein domain
Association: protein-protein domain associations by sequence similarity to domain signatures
Measurement: association by computational motif search

Genes (18):
GRIA1, GRIA2, GRIA3, GRIA4, GRID1, GRID2, GRIK1, GRIK2, GRIK3, GRIK4, GRIK5, GRIN1, GRIN2A, GRIN2B, GRIN2C, GRIN2D, GRIN3A, GRIN3B

Gene list: Ionotropic glutamate receptor
Link: https://www.ebi.ac.uk/interpro/entry/IPR001320
